# zygotic determination of anterior/posterior axis, embryo

Organism: Mus musculus
Source: Gene Ontology annotations
Aspect: biological process
Evidence codes: IGI genetic interaction; IMP mutant phenotype

The specification of the anterior/posterior axis of the embryo by products of genes expressed in the zygote; exemplified in insects by the gap genes, pair rule genes and segment polarity gene cascade.

Genes annotated directly (2):
- Nckap1 (NCK-associated protein 1): acts upstream of or within, IMP PMID:16831833; IMP (occurs in primitive streak) PMID:16831833; IMP (occurs in heart) PMID:16831833; IMP (occurs in notochord) PMID:16831833
- Pcsk6 (proprotein convertase subtilisin/kexin type 6): acts upstream of or within, IGI with Nodal PMID:10809672; IMP PMID:10809672

Further genes annotated to more specific terms (3):
- Wt1 (WT1 transcription factor)
- Neurog1 (neurogenin 1)
- Tifab (TRAF-interacting protein with forkhead-associated domain, family member B)

Identifier: GO:0007354
Parent terms: is a anterior/posterior axis specification, embryo
Child terms with annotated genes: thorax and anterior abdomen determination (3)
